Organism: Homo sapiens
Source: ChEA3 tissue library, pancreas
Content: genes co-expressed with the factor in samples of this tissue

Co-expressed genes (300):
CHGA, KCNH6, VWA5B2, RNF224, ARX, SLC34A3, RP11-40A7.2, RIMBP2, KCTD12, PROC, PNMA3, AQP10, LY6H, SEZ6L, GLYATL3, FOXA2, DDC, IRX1, CDHR3, BTBD17, RP11-404K5.2, CACNA2D1, LMX1B, HS3ST4, INSM1,
ERICH3, MFAP4, NEUROD1, RAP1GAP2, VSTM2L, FTCD, LARP7P4, BTG2, AGT, PLD3, PPP2R3B, IRF2BP2, TMEM164, NEURL1, LMX1A, ST6GALNAC5, IRX2, MLXIPL, PABPC5, ZFTA, PAX4, F7, HES6, CNIH2, RDH12,
HPN, TPH1, OCA2, CELSR3, RPRM, TMEM121B, ASIC5, ABHD15, F10, GCH1, CASKIN1, CYSRT1, VTN, NPHS2, CALCR, KCNT2, AMPH, ADGRA1, TMEM190, ADGRG4, NPW, CCDC162P, FOXP4, PTPRN2, GIPR,
FAR2P4, CELF3, CALY, AC023274.6, GLTPD2, NACAD, GFRA3, SI, GNAO1, MVB12B, DPP10, CAMK2N1, WSB1, IRX2-DT, GHRL, CDK5R2, DSP, LRCH2, PELI3, JPH3, CCDC154, PGM5P4, FGF11, ITIH1, SEZ6L2,
XKR7, ACSL1, BRSK2, NPHS1, FAM181B, RPRML, SERPINF2, DUSP15, CDKN1C, CERS1, GSE1, SPTBN4, HES1, OR2L5, H1-10, MAPK13, IL17A, FAR2P3, AC004006.2, SLC8A2, CRTC1, CAMSAP3, NKX2-2, NDNF, PHB1P17,
APLP1, RP11-656G20.1, TTLL6, BHLHE23, SARM1, SSTR1, ADORA2A, ZNF863P, GRIK5, BRINP2, ASCL1, ADAM2, SGCD, PPP6R2P1, RASA4, KIF1A, PFKFB4, KCNH8, GPBAR1, BTG1, CLSTN3, RASA4CP, PBXIP1, TTR, KIF19,
CXXC4, PTP4A3, NPAS4, RTN4RL1, FAM171A2, MTND4P1, KDM6B, RYR1, CBFA2T3, ISL1, MAPK4, MAST1, REEP1, SLC29A4, NYAP1, TMEM151B, TMEM63C, C2CD4C, TMEM130, SOX1, RNF208, PLXNC1, FGF17, PROX1, DUSP8,
C1QL1, FURIN, DLG4, SPOCK3, PHF2, MAN1A1, RP11-432M8.19, IHH, TMEM74B, FBRSL1, MCOLN3, ARID3A, PTCHD3P3, KLHDC8B, SPTSSB, OR4F2P, CELSR2, BACE1, IGSF10, IRF2BPL, CRMP1, MAGEA4, EPOR, MOB1B, DOP1B,
RP11-96L14.8, AC062016.1, CAMKV, QDPR, RCOR2, DCX, C14orf132, FAM174B, VPS37D, ARVCF, KCNJ11, RP11-382A20.3, CBARP, SLC26A11, DEFA6, GTF2IP1, UGT2B24P, TRNP1, ARNT2, WFS1, PANX3, MAPK8IP2, EFNB3, ELFN1, NSG2,
OR8H2, AVPR1B, EOLA1, SSTR2, GDAP1L1, DSCAML1, ACSS3, PDE6B, GABRA5, SMARCA2, PI4KA, BSN, ZSCAN18, NIPSNAP1, PCDHGB4, CDO1, TSPAN32, MEIS3, GPR142, MNX1, NECAB2, NRXN3, PLPPR1, MANEAL, SYT3,
LCN9, SYT5, RP11-185O21.1, KLF2P3, JUN, LLGL1, PRR18, MLN, RUNDC3A, FGF14, PSD, MAGED1, BMP8A, CERS4, BCRP9, UGT2B7, PCDHA10, SYT7, CTNND2, ZNF853, CACFD1, WHRN, SERPINA11, TLCD4, CDH12,
RAPGEF4, IGFBPL1, FAM219A, BRINP1, LRRC24, FAM131C, SCN3A, LRRTM1, TP53INP1, CYP4F27P, SLC16A11, RP13-619I2.2, RP11-272M24.2, C8B, TMEM198, MAPRE3, MARCKS, ARRDC4, RERE, RP11-373A6.1, BCAM, SCAMP5, FAR2P2, KIF5C, MYEF2

Transcription factor: FEV (FEV transcription factor, ETS family member)
